Organism: Mus musculus
Source: MSigDB 2026.2.Mm, Mammalian Phenotype Ontology

Members (9):
- Fshr (follicle stimulating hormone receptor)
- Fanca (Fanconi anemia, complementation group A)
- Arid4a (AT-rich interaction domain 4A)
- Esr1 (estrogen receptor 1 (alpha))
- Hsf2 (heat shock factor 2)
- Nr1h3 (nuclear receptor subfamily 1, group H, member 3)
- Inha (inhibin alpha)
- Efna5 (ephrin A5)
- Cyp19a1 (cytochrome P450, family 19, subfamily a, polypeptide 1)

Gene set: MP_OVARY_HEMORRHAGE
presence of bleeding in the ovary
Exact source: MP:0004834
